# positive regulation of smooth muscle cell migration

Organism: Mus musculus
Source: miEAA, miRPathDB GO Biological process mature

microRNAs (1):
- mmu-miR-2861
